activin receptor binding
Sus scrofa, Gene Ontology annotations

Binding to an activin receptor.

Identifier: GO:0070697
Parent terms: is a transmembrane receptor protein serine/threonine kinase binding
Child terms with annotated genes: type I activin receptor binding (3); type II activin receptor binding (1)
Aspect: molecular function
Evidence codes: IBA biological aspect of ancestor; IEA electronic annotation

Genes annotated directly (3):
- CFC1 (cryptic, EGF-CFC family member 1): enables, IBA
- I3LUB6: enables, IBA
- SMAD7 (SMAD family member 7): enables, IEA

Further genes annotated to more specific terms (3):
INHBA, NODAL, SMAD6
